# chitin binding

Organism: Candida tropicalis MYA-3404
Source: Gene Ontology annotations
Aspect: molecular function
Evidence codes: IEA electronic annotation

Binding to chitin, a linear polysaccharide consisting of beta-(1->4)-linked N-acetyl-D-glucosamine residues.

Genes annotated directly (1):
- UTR2 (Utr2p): enables, IEA

Identifier: GO:0008061
Parent terms: is a carbohydrate derivative binding
